Organism: Homo sapiens
Source: miEAA, NPInter precursor

microRNAs (1):
- hsa-mir-30c-1

microRNA set: OTUD7A
